Organism: Caenorhabditis elegans
Source: Gene Ontology annotations
Aspect: molecular function
Evidence codes: IDA direct assay; IEA electronic annotation

Genes annotated directly (1):
- pmr-1 (Calcium-transporting ATPase): enables, IDA PMID:11134055; IEA

GO term: P-type manganese transporter activity
Enables the transfer of a solute or solutes from one side of a membrane to the other according to the reaction: ATP + H2O + Mn2+(in) = ADP + H+ + Mn2+(out) + phosphate.
Identifier: GO:0140613
Parent terms: is a manganese ion transmembrane transporter activity; is a P-type ion transporter activity; is a ATPase-coupled monoatomic cation transmembrane transporter activity
